Organism: Mus musculus
Source: MSigDB 2026.2.Mm, GO biological process

Members (83):
- Park7 (Parkinson disease (autosomal recessive, early onset) 7)
- Cat (catalase)
- Edn1 (endothelin 1)
- Sphk1 (sphingosine kinase 1)
- Ngb (neuroglobin)
- Prkcd (protein kinase C, delta)
- Smpd3 (sphingomyelin phosphodiesterase 3, neutral)
- Pdgfd (platelet-derived growth factor, D polypeptide)
- Klf2 (Kruppel-like transcription factor 2 (lung))
- Ppif (peptidylprolyl isomerase F (cyclophilin F))
- Rbfox2 (RNA binding protein, fox-1 homolog (C. elegans) 2)
- Ect2 (epithelial cell transforming 2)
- Ern1 (endoplasmic reticulum to nucleus signalling 1)
- Capn1 (calpain 1)
- Foxo1 (forkhead box O1)
- Cfl1 (cofilin 1, non-muscle)
- Cdkn2a (cyclin dependent kinase inhibitor 2A)
- Mapk13 (mitogen-activated protein kinase 13)
- Nppa (natriuretic peptide type A)
- Lcn2 (lipocalin 2)
- Bnip3 (BCL2/adenovirus E1B interacting protein 3)
- Fyn (Fyn proto-oncogene, Src family tyrosine kinase)
- Hdac6 (histone deacetylase 6)
- Oser1 (oxidative stress responsive serine rich 1)
- Tnfaip3 (tumor necrosis factor, alpha-induced protein 3)
- Fabp1 (fatty acid binding protein 1, liver)
- Sirpa (signal-regulatory protein alpha)
- Pdgfrb (platelet derived growth factor receptor, beta polypeptide)
- Ppef2 (protein phosphatase, EF hand calcium-binding domain 2)
- Kdm6b (KDM1 lysine (K)-specific demethylase 6B)
- Sirt1 (sirtuin 1)
- Txn1 (thioredoxin 1)
- Src (src proto-oncogene, non-receptor tyrosine kinase)
- Map3k5 (mitogen-activated protein kinase kinase kinase 5)
- Anxa1 (annexin A1)
- Rps3 (ribosomal protein S3)
- Cdk1 (cyclin dependent kinase 1)
- Axl (AXL receptor tyrosine kinase)
- Zfp580 (zinc finger protein 580)
- Sirt6 (sirtuin 6)
- Ripk1 (receptor (TNFRSF)-interacting serine-threonine kinase 1)
- Trpa1 (transient receptor potential cation channel, subfamily A, member 1)
- Trpm2 (transient receptor potential cation channel, subfamily M, member 2)
- Rhob (ras homolog family member B)
- Prkaa1 (protein kinase, AMP-activated, alpha 1 catalytic subunit)
- Pcgf2 (polycomb group ring finger 2)
- Il18rap (interleukin 18 receptor accessory protein)
- Becn1 (beclin 1, autophagy related)
- Mdm2 (MDM2 proto-oncogene)
- Aqp1 (aquaporin 1)
- Ednra (endothelin receptor type A)
- Ripk3 (receptor-interacting serine-threonine kinase 3)
- Rela (Rela proto-oncogene, NFKB subunit)
- Nqo1 (NAD(P)H dehydrogenase, quinone 1)
- Fxn (frataxin)
- Hspa8 (heat shock protein family A (Hsp70) member 8)
- Pcna (proliferating cell nuclear antigen)
- Net1 (neuroepithelial cell transforming gene 1)
- Cyp1b1 (cytochrome P450, family 1, subfamily b, polypeptide 1)
- Ezh2 (enhancer of zeste 2 polycomb repressive complex 2 subunit)
- Nfe2l2 (nuclear factor, erythroid derived 2, like 2)
- Stat6 (signal transducer and activator of transcription 6)
- Abl1 (Abl proto-oncogene 1, non-receptor tyrosine kinase)
- Hdac2 (histone deacetylase 2)
- Hsp90aa1 (heat shock protein 90, alpha (cytosolic), class A member 1)
- Myb (Myb proto-oncogene, transcription factor)
- Mapk7 (mitogen-activated protein kinase 7)
- Hsf1 (heat shock factor 1)
- Trpc6 (transient receptor potential cation channel, subfamily C, member 6)
- Plekha1 (pleckstrin homology domain containing A1)
- Mapk8 (mitogen-activated protein kinase 8)
- Setx (senataxin)
- Cpe (carboxypeptidase E)
- Top2b (topoisomerase (DNA) II beta)
- Il6 (interleukin 6)
- Ppp5c (protein phosphatase 5, catalytic subunit)
- Klf4 (Kruppel-like transcription factor 4 (gut))
- Cst3 (cystatin C)
- Cbx8 (chromobox 8)
- Apex1 (apurinic/apyrimidinic endonuclease 1)
- Rnf146 (ring finger protein 146)
- Zfp277 (zinc finger protein 277)
- Ankzf1 (ankyrin repeat and zinc finger domain containing 1)

Set: GOBP_CELLULAR_RESPONSE_TO_HYDROGEN_PEROXIDE
cellular response to hydrogen peroxide
Exact source: GO:0070301
